Module: enriched in B cell differentiation (M123)
Species: Homo sapiens
Database: Blood transcription modules (Li and others, 2014)

Genes (13):
- ALKAL2 (ALK and LTK ligand 2)
- BCL11B (BCL11 transcription factor B)
- DLL1 (delta like canonical Notch ligand 1)
- EBF1 (EBF transcription factor 1)
- GAB1 (GRB2 associated binding protein 1)
- HBEGF (heparin binding EGF like growth factor)
- ICOSLG (inducible T cell costimulator ligand)
- LOC100288911
- LOC144481
- NR4A1 (nuclear receptor subfamily 4 group A member 1)
- NR4A3 (nuclear receptor subfamily 4 group A member 3)
- VPREB1 (V-set pre-B cell surrogate light chain 1)
- VPREB3 (V-set pre-B cell surrogate light chain 3)
